# positive regulation of viral entry into host cell (GO:0046598)

Organism: Mus musculus
Source: miEAA, GO Annotations indirect mature

microRNAs (18):
mmu-miR-216a-5p, mmu-miR-142a-3p, mmu-miR-2139, mmu-miR-149-5p, mmu-miR-212-3p, mmu-miR-466l-5p, mmu-miR-3081-3p, mmu-miR-290a-5p, mmu-miR-466d-5p, mmu-miR-466i-5p, mmu-miR-19b-3p, mmu-miR-216b-5p, mmu-miR-292a-5p, mmu-miR-9-5p, mmu-miR-466k, mmu-miR-15a-5p, mmu-let-7b-5p, mmu-miR-199a-5p
